Organism: Homo sapiens
Source: ChEA3 tissue library, skin
Content: genes co-expressed with the factor in samples of this tissue

Co-expressed genes (300):
CNR2, HIF3A, MS4A10, PDE11A, AFMID, PCDHB1, ZNF268, FAM76A, PGBD4, TRIM72, KB-1980E6.2, ZNF70, LLNLF-187D8.1, ANKS4B, RSRC1, CNDP1, BTBD7P1, SFI1, MOGAT3, GDPGP1, MIR9-1HG, SLC29A4, SHOX, CSF2RA, ZNF333,
CRB1, ARID3A, SUZ12P1, SLC26A4, RP11-354K4.1, IGHVIII-47-1, SIX3, GS1-466O4.3, GS1-466O4.5, TSPY14P, USP9YP18, ALG14, RP11-677O4.5, IGHD2OR15-2A, IGHD2OR15-2B, UBDP1, TSPY23P, MTND5P22, WI2-2221J1.1, IGLVI-42, RP11-317O24.3, RP11-192I24.1, AC007967.2, RP11-373F14.2, RP11-373F14.1,
IGHVIII-67-3, RP11-598G2.1, XXBAC-B33L19.10, RP4-655C5.7, IGHVIII-25-1, LA16C-60G3.5, RP11-536C10.22, ELOCP12, ELOCP6, IGLV3-31, RP11-413N13.1, RP11-475F14.1, RP11-586K12.7, RP11-726G23.8, IGHVIII-26-1, AC098784.1, DNAJC19P2, RAB9AP5, CTD-3216D2.4, GU182353.5, RP11-586K12.5, RP11-5K16.3, REXO1L9P, ELOCP10, ELOCP34,
USP9YP33, GU182338.2, USP9YP16, NUP210P2, CH17-223I5.10, MRPS18BP1, RP11-468N14.8, RP11-529J17.5, CTD-2057D4.2, IGHVII-67-1, RP1-81D8.6, AC010518.3, AC006445.1, RP11-1437A8.2, TRIM60P10Y, RP11-76H14.5, LA16C-2F2.5, RP11-395E19.5, NMTRS-TGA3-1, AC005042.1, AC006499.9, AC008622.1, AC009121.1, AC011380.1, AC012363.1,
AC016734.1, AC018902.1, AC022210.1, AC026449.1, AC055866.1, AC063956.1, AC063956.2, AC069499.1, AC073130.2, AC104581.1, AC105009.1, AL138751.1, AL158839.1, AL162426.1, AL356135.1, AP001888.1, CH17-184J24.2, CH17-184J24.3, CH17-184J24.4, CH17-220P3.1, CH17-220P3.2, CH17-220P3.3, CR759815.1, CR847794.1, CT476828.15,
CT476828.7, CT476828.8, GU182339.6, GU182343.5, GU182351.11, GU182354.3, GU182354.5, GU182358.3, IGHD1-1, IGHD1-14, IGHD1-20, IGHD1-26, IGHD1-7, IGHD1OR15-1A, IGHD1OR15-1B, IGHD2-21, IGHD4-11, IGHD4-17, IGHD4-23, IGHD4-4, IGHD4OR15-4A, IGHD4OR15-4B, IGHD5-12, IGHD5-18, IGHD5-24,
IGHD5-5, IGHD5OR15-5A, IGHD5OR15-5B, IGHD6-13, IGHD6-19, IGHD6-25, IGHD6-6, IGHD7-27, IGHV1OR16-2, IGHVIII-22-2, REXO1L10P, RP1-66C13.2, RP11-145M9.2, RP11-147B8.3, RP11-157B13.10, RP11-23E10.5, RP11-324E6.8, RP11-32B5.4, RP11-483E23.12, RP11-536P16.11, RP6-166C19.17, RP6-166C19.18, RP6-166C19.20, RP6-166C19.23, SPDYE13,
TRBD1, TRDD1, TRDD2, TRDD3, USP9YP24, VN1R105P, WI2-1043J20.1, XXBAC-BCX105G6.11, TRAPPC2P8, LL22NC03-102D1.16, SLC25A1P2, IGHD3OR15-3A, IGHD3OR15-3B, GU182352.6, RP11-27G13.5, GNG5P1, TSPY24P, AL049872.1, AC008641.1, RPS28P1, KRT18P53, AC009892.2, IGHVIII-5-1, AC010518.2, IGLVVII-41-1,
IGHVIII-67-2, TSPY16P, RP11-144A16.5, AC137527.2, RP1-207H1.2, KRTAP9-10P, RP11-536C10.17, AC126407.1, AC017019.1, AC137675.1, IGHVII-65-1, RP11-284H12.1, RP11-147B8.2, USP9YP35, AC005176.3, BTG4P1, GU182343.7, RP1-37N7.7, AL133475.1, RP11-272G22.1, RP4-608O15.4, AC010154.2, KB-1582A10.2, TRDJ1, AL135842.1,
RP11-5C23.4, DBET, RP11-269M20.2, USP9YP12, AC097463.2, IGHD3-22, RP4-562D20.2, CTC-281M20.3, IGLVIV-53, RP11-1118M6.2, IGHV3-50, IGKV3-34, IGHVII-53-1, RP11-856M7.7, RP11-507A3.1, YWHAEP2, RP11-139F9.1, RP5-837O21.8, IGHV8-51-1, RP11-390C19.1, RP11-762J3.1, RP5-1114G22.1, PNPLA4P1, CTD-3093M3.1, LLNLF-191E4.2,
RP11-56L13.6, CT476828.1, CT476828.10, CT476828.12, CT476828.13, CT476828.14, CT476828.16, CT476828.17, CT476828.18, CT476828.19, CT476828.2, CT476828.23, CT476828.24, CT476828.25, CT476828.3, CT476828.4, CT476828.6, CT476828.9, ELOCP9, RP11-651H2.1, RP11-536C10.15, IGHVII-62-1, RBMY1KP, RP6-166C19.12, RP6-166C19.13,
RP6-166C19.15, RP6-166C19.19, RP6-166C19.21, MRPS16P3, RP11-429G17.2, USP9YP36, CRYGGP, RP11-483E23.10, RP11-5P18.11, CDY19P, CYP3A137P, RP11-483E23.5, TFAP4, MTND3P20, CTB-83J4.3, RP11-407A16.8, RP11-548K12.11, RP11-111A24.1, DASS-397D15.5, RP11-626K17.2, RP11-363E6.1, RP11-32D4.1, GPLD1, CYP3A54P, RP11-370P15.1

Transcription factor: ZNF546 (zinc finger protein 546)
